# TG(20:3(5Z,8Z,11Z)/20:4(5Z,8Z,11Z,14Z)/20:3n6)

Organism: Homo sapiens
Source: Harmonizome dataset HMDB Metabolites of Enzymes
Set type: metabolite
Association: protein-metabolite associations by manual literature curation
Measurement: association by literature curation

Genes (34):
MGLL, MTTP, CEL, MOGAT3, APOB, MOGAT2, CD36, PNLIPRP2, APOA5, APOE, DGAT1, PLB1, LIPC, MOGAT1, CPT1B, APOA4, CETP, CPT1A, PNPLA4, LIPE, CPT2, LIPA, PNLIP, SLC27A1, PNPLA3,
APOC3, APOA1, CES1, LIPG, DGAT2, P4HB, PNLIPRP1, LIPF, LPL

Link: http://www.hmdb.ca/metabolites/HMDB51217
